# vitreoretinopathy

Organism: Homo sapiens
Source: Enrichr library OMIM Expanded
Set type: genes associated with a disease
Resource: http://www.omim.org/downloads

Genes (83):
- HNF1B (HNF1 homeobox B)
- POU2F1 (POU class 2 homeobox 1)
- CDK1 (cyclin dependent kinase 1)
- STAT3 (signal transducer and activator of transcription 3)
- OPRD1 (opioid receptor delta 1)
- ADCY1 (adenylate cyclase 1)
- HNF1A (HNF1 homeobox A)
- NCOR2 (nuclear receptor corepressor 2)
- CSNK2A1 (casein kinase 2 alpha 1)
- ARHGEF4 (Rho guanine nucleotide exchange factor 4)
- JAK2 (Janus kinase 2)
- HMGA2 (high mobility group AT-hook 2)
- PIK3R1 (phosphoinositide-3-kinase regulatory subunit 1)
- PTPRK (protein tyrosine phosphatase receptor type K)
- VIPR1 (vasoactive intestinal peptide receptor 1)
- AKAP13 (A-kinase anchoring protein 13)
- CDX2 (caudal type homeobox 2)
- TFAP2A (transcription factor AP-2 alpha)
- CREB1 (cAMP responsive element binding protein 1)
- HNF4A (hepatocyte nuclear factor 4 alpha)
- CSNK2A2 (casein kinase 2 alpha 2)
- KPNA2 (karyopherin subunit alpha 2)
- CAV3 (caveolin 3)
- ADORA2A (adenosine A2a receptor)
- EVR3 (exudative vitreoretinopathy 3)
- NR2F1 (nuclear receptor subfamily 2 group F member 1)
- CEBPA (CCAAT enhancer binding protein alpha)
- PLAG1 (PLAG1 zinc finger)
- LHB (luteinizing hormone subunit beta)
- EP300 (EP300 lysine acetyltransferase)
- MEN1 (menin 1)
- HDAC2 (histone deacetylase 2)
- CTNNB1 (catenin beta 1)
- CREBBP (CREB binding lysine acetyltransferase)
- ARNT (aryl hydrocarbon receptor nuclear translocator)
- GNAI2 (G protein subunit alpha i2)
- THRA (thyroid hormone receptor alpha)
- IQGAP1 (IQ motif containing GTPase activating protein 1)
- EGFR (epidermal growth factor receptor)
- NDP (norrin cystine knot growth factor NDP)
- AHR (aryl hydrocarbon receptor)
- HSP90AA1 (heat shock protein 90 alpha family class A member 1)
- JAK1 (Janus kinase 1)
- TSHB (thyroid stimulating hormone subunit beta)
- PTPN13 (protein tyrosine phosphatase non-receptor type 13)
- DRD1 (dopamine receptor D1)
- AXIN2 (axin 2)
- PTGIR (prostaglandin I2 receptor)
- RELA (RELA proto-oncogene, NF-kB subunit)
- PTK2 (protein tyrosine kinase 2)
- PPP2CA (protein phosphatase 2 catalytic subunit alpha)
- NHERF1 (NHERF family PDZ scaffold protein 1)
- RGS18 (regulator of G protein signaling 18)
- TSHR (thyroid stimulating hormone receptor)
- CAV1 (caveolin 1)
- DRD2 (dopamine receptor D2)
- ADCY2 (adenylate cyclase 2)
- CXCR2 (C-X-C motif chemokine receptor 2)
- GTF2B (general transcription factor IIB)
- GIPC1 (GIPC PDZ domain containing family member 1)
- CTBP1 (C-terminal binding protein 1)
- AIP (AHR interacting HSP90 co-chaperone)
- NFKB1 (nuclear factor kappa B subunit 1)
- BUB1 (BUB1 mitotic checkpoint serine/threonine kinase)
- IGF1R (insulin like growth factor 1 receptor)
- CRHR1 (corticotropin releasing hormone receptor 1)
- PPARA (peroxisome proliferator activated receptor alpha)
- LRP5 (LDL receptor related protein 5)
- GNAS (GNAS complex locus)
- PTPRU (protein tyrosine phosphatase receptor type U)
- SMAD1 (SMAD family member 1)
- FUS (FUS DNA/RNA binding protein)
- LHCGR (luteinizing hormone/choriogonadotropin receptor)
- ADCY5 (adenylate cyclase 5)
- APC (APC regulator of Wnt signaling pathway)
- CCND1 (cyclin D1)
- ADRB2 (adrenoceptor beta 2)
- GNAQ (G protein subunit alpha q)
- PRKACA (protein kinase cAMP-activated catalytic subunit alpha)
- FOS (Fos proto-oncogene, AP-1 transcription factor subunit)
- FZD4 (frizzled class receptor 4)
- CAPN5 (calpain 5)
- CGA (glycoprotein hormones, alpha polypeptide)
